Organism: Drosophila melanogaster
Source: Alliance of Genome Resources disease annotations
Evidence codes: IEA electronic annotation

Associated genes (1):
- Shark (SH2 ankyrin repeat kinase): implicated via orthology, IEA based on ZAP70 (Hsa)

Disease: infantile onset multisystem autoimmune disease 2
An infantile onset multisystem autoimmune disease that has material basis in compound heterozygous mutation in the ZAP70 gene on chromosome 2q12.
Identifier: DOID:0061161
Synonyms: ADMIO2
Parent terms: is a autosomal recessive disease; is a infantile onset multisystem autoimmune disease
